Organism: Mus musculus (genes given as human orthologs)
Source: Harmonizome
observed phenotypes of transgenic mice collected from mouse phenotyping studies

patent aortic valve: TGFB2
  the aortic valve remains open during the cardiac cycle (Mammalian Phenotype Ontology, MP_0010610)
abnormal oropharynx morphology: CHRD, LAMB3, NKX2-3, PGAP1, TWSG1
  any structural anomaly of the portion of the pharynx that lies between the soft palate and the upper edge of the epiglottis (Mammalian Phenotype Ontology, MP_0002252)
abnormal interventricular foramen morphology: ZNF423
  any structural anomaly of the paired channels that connect the lateral and third ventricles and allows cerebrospinal fluid produced in the lateral ventricles to flow into the third ventricle (Mammalian Phenotype Ontology, MP_0009804)
decreased rhombomere 1 size: EN1, LMX1B, WNT1
  reduced size of the first transiently divided segment of the developing rhombencephalon; rhombomeres are lineage restricted, express different genes from one another, and adopt different developmental fates; rhombomeres are numbered in caudal to rostral order with the first rhombomere arising next to the midbrain-hindbrain boundary, or isthmus (Mammalian Phenotype Ontology, MP_0012785)
decreased splenocyte apoptosis: EEF1E1, KLF13, MTOR, NCOA3, STEAP3, TP53
  reduction in the number of spleen cells undergoing programmed cell death (Mammalian Phenotype Ontology, MP_0009341)
abnormal placenta hemotrichorial membrane morphology: PPARG, SLC8A1
  any structural anomaly of the three trophoblast cell layers found in rodent placentas between fetal blood vessels and maternal blood sinuses (Mammalian Phenotype Ontology, MP_0012126)
absent late pro-b cells: PAX5, RAG1
  absence of the cells in the B lymphocyte lineage that undergo V-DJ rearrangement of the immunoglobulin heavy chain (Mammalian Phenotype Ontology, MP_0005434)
increased cellular hemoglobin content: PDE6B, TFR2
  increase in the mean of the red blood cell hemoglobin concentration (RBC CH) histogram, which represents the distribution of red blood cells by the amount of hemoglobin present in each individual cell independent of cell volume (Mammalian Phenotype Ontology, MP_0008955)
maxilla hypoplasia: CREBBP, FGF18, FUZ, SOX11, TCOF1, ZIC3
cricoid and tracheal cartilage fusion: HOXA5
  union of the cricoid cartilage and one or more of the tracheal rings into one structure, when this fusion does not normally occur (Mammalian Phenotype Ontology, MP_0009438)
impaired contractility of intestinal smooth muscle: CHRM3, SMTN
  inability or reduced ability of intestinal smooth muscle to shorten or to develop increased tension (Mammalian Phenotype Ontology, MP_0004005)
abnormal spinal cord lateral column morphology: ROBO1, ROBO2
  any structural anomaly of the region of white matter of the spinal cord that is located between the dorsal and ventral spinal roots (Mammalian Phenotype Ontology, MP_0009678)
abnormal kidney capsule morphology: PTGS2
  any structural anomaly of the tough fibrous layer surrounding the kidney which is covered in a thick layer of perirenal adipose tissue that functions to provide some protection from trauma and damage (Mammalian Phenotype Ontology, MP_0011383)
abnormal lens polarity: APAF1, RXRA, RYBP
  failure of normal orientation of the lens during development (Mammalian Phenotype Ontology, MP_0001308)
eyelid hyperplasia: TGFA
  overdevelopment or increased size of the skin folds covering the front of the eyeball, usually due to an increased cell number (Mammalian Phenotype Ontology, MP_0013396)
sebaceous gland atrophy: HR, SCD
  acquired diminution of the size of the holocrine glands of the dermis that secrete sebum into the hair follicles, associated with wasting as from death and reabsorbtion of cells, diminished cellular proliferation, decreased cellular volume, pressure, ischemia, malnutrition, reduced function or malfunction, or hormonal changes (Mammalian Phenotype Ontology, MP_0000649)
abnormal neural crest cell proliferation: EXT1, PHOX2B, TCOF1
  any anomaly in the ability of the of the transient and migratory group of cells that emerge from the dorsal region of the neural tube and migrate to many peripheral locations to form various tissues of the adult, to undergo rapid expansion by cell division (Mammalian Phenotype Ontology, MP_0009842)
abnormal pancreatic endocrine progenitor cell physiology: INSM1, PDX1
  any functional anomaly of a multi-fate stem cell that is able to differentiate into the pancreas alpha, beta and delta endocrine cells (Mammalian Phenotype Ontology, MP_0011911)
impaired myofibroblast differentiation: NBEAL2
  reduced ability or inability to produce myofibroblasts, cells that have characteristics of both a fibroblast cell and a smooth muscle cell and are reportedly capable of secreting IL-1beta, IL-6, and TNF-alpha (Mammalian Phenotype Ontology, MP_0012197)
abnormal pulmonary neuroendocrine body morphology: ASCL1, FBN1, HES1, NEUROD1
  any structural anomaly of the corpuscular, organoid structures composed of PNECs, found as distinctive innervated clusters only within intrapulmonary airways, where they appear concentrated at airway branch points; NEBs reach from the basement membrane to the airway lumen and are thought to function as oxygen sensors (Mammalian Phenotype Ontology, MP_0010918)
absent ventral tubercle of atlas: NKX3-2
  absence of the conical ventral projection on the arch of the atlas (Mammalian Phenotype Ontology, MP_0010731)
absent pancreatic alpha cells: ARX, EIF2AK3, GLIS3, ISL1, NEUROG3, PAX6
  absence of the cells of the pancreas that secrete glucagon (Mammalian Phenotype Ontology, MP_0009178)
enhanced cochlear frequency tuning: TECTB
  increase in the sharpness of frequency resolution of the cochlea (Mammalian Phenotype Ontology, MP_0006384)
abnormal lymph node medullary cord morphology: CEBPB, CXCR2, FOXP3, FZD9, HR, IL10RB
  any structural anomaly of the dense rope-like structures of lymphatic tissue located between the medullary sinuses in the medulla of a lymph node (Mammalian Phenotype Ontology, MP_0011224)
abnormal liver perisinusoidal space morphology: CCR5, LRP1, MIR122, NR1H4
  any structural anomaly of the extravascular space in the liver between the parenchymal cells and a sinusoid that contains the blood plasma (Mammalian Phenotype Ontology, MP_0008988)
inner ear cysts: FGFR2, FOXI1, GATA3, GBX2, MAFB
  abnormal membranous sacs in any component of the labyrinth, including the semicircular canals, vestibule and cochlea (Mammalian Phenotype Ontology, MP_0006287)
increased parametrial fat pad weight: ADRB3, CDKN1A, CDKN1B, ESR1, TBC1D4
  greater than average weight of the encapsulated adipose tissue associated with the extension of the subserous coat of the uterus laterally between the layers of the broad ligament (Mammalian Phenotype Ontology, MP_0009300)
partial loss of secondary muscle spindle: ERBB2
  missing a portion of the sensory organ in muscle; involved in the stretch reflex and is not sensitive to stretch velocity (Mammalian Phenotype Ontology, MP_0000996)
decreased pulmonary endothelial cell surface: RARB
  reduced total area of the semipermeable membrane that encloses the cytoplasm of a pulmonary endothelial cell (Mammalian Phenotype Ontology, MP_0003182)
abnormal trophoblast giant cell proliferation: CHORDC1, COPS5, TADA3
  abnormality in the expansion rate of the trophoblast giant cell population by cell division (Mammalian Phenotype Ontology, MP_0010039)

Collection: MPO Gene-Phenotype Associations
